# retinitis pigmentosa 14

Organism: Homo sapiens
Source: Rat Genome Database disease ontology annotations
Evidence codes: EXP inferred from experiment; IAGP association of genotype and phenotype; ISS sequence or structural similarity

A retinitis pigmentosa that has material basis in mutation in the TULP1 gene on chromosome 6p21.

Genes annotated directly (2):
- TULP1 (TUB like protein 1): EXP from CTD; IAGP from ClinVar; IAGP from OMIM; 10 more
- PRPF8 (pre-mRNA processing factor 8): IAGP from ClinVar

Identifier: DOID:0110381
Synonyms: retinitis pigmentosa, juvenile, TULP1-related; RP14
Parent terms: is a autosomal recessive disease; is a retinitis pigmentosa
